Organism: Mus musculus
Source: singleCellBase
Tissue: Kidney

Markers, PMID 31689386 (1):
Cldn1

Cell type: Renal corpuscle cells, Kidney
Papers: Single-Cell Profiling Reveals Sex, Lineage, and Regional Diversity in the Mouse Kidney
